Organism: Homo sapiens
Source: Enrichr library Rummagene transcription factors
Set type: gene sets mined from supplementary tables of open-access papers
Resource: https://rummagene.com/

Genes (261):
ARRB1, IDUA, FASTKD4, CLEC2D, WDR33, ZNF735, SNAP47, POLR2J2, SULT1A3, TXNIP, GTF2IRD2B, GNG10, SNRPN, ELOVL4, GABRE, SULT1A1, PEX11B, SCRG1, NUCLEOLIN, VGLL3, GEM, TRIM61, FNTB, STARD5, EPM2A,
RPIA, LRRK1, TRAPPC4, RAB4B, RAB3GAP2, NME2P1, RAB24, POM121, SCHIP1, MTHFD1L, EVI2A, ZNF263, POLR3C, GPHRB, TMEM11, NME1-NME2, MFAP4, ARMCX5-GPRASP2, PDE7B, DZIP1L, NEURL1B, RPE, ZFP37, THOC3, ANGPT1,
PPM1K, ZNF679, ZNF696, CALM3, PTCD1, PPFIBP2, C8orf44-SGK3, MAP2K3, MTPN, FAM156A, ZNF768, TEK, SULT1A2, PIAS3, RPS13, MAPRE3, ZBTB9, TAF13, ZNF486, POM121B, PCDH7, EIF3CL, RUNX1, DNAJC25, UCK2,
AXIN2, DNLZ, RNF115, SOBP, MCM10, TCP11L1, CADPS2, STRN, TRERF1, RCN1, SLC2A3, CPXM1, MXD4, CHURC1-FNTB, SLC35B2, HIC1, CCDC136, SNURF, RANBP2, STEEP1, LUC7L2, RAP1BL, GTF2IRD2, TAF4, GRK5,
RPL26, TXNDC5, UBA7, NOP56, TWIST1, POLR3G, DCAF15, PKD1, TWIST2, ANKDD1A, RFFL, FAM86B2, NUTF2, MEMO1, POLR2J, PIGC, CCDC18, OSR1, DHRS4L1, ARAP3, HSPA1B, TCFL5, PLSCR4, KCNG1, POLR3GL,
PRKRIP1, NOMO1, DHRS4L2, ACOT1, CCDC74B, VPS8, FBLN5, DHRS4, FAM89A, PRDM8, LINS1, ERN1, DNAJC25-GNG10, PDCD4, POLR3E, TTC4, TOMM7, ALG1L2, LSM8, PNRC2, SOD2, PDGFRA, SOX13, PCDH18, COL8A2,
DTWD2, PRSS12, ACY1, HAS2, RBM34, ALDH1L2, SERPINF1, TAX1BP3, NR2F1, SERF2, FRRS1, SLC2A14, FAM43A, PLCL2, GMPPB, BEX2, REXO1, XKR8, TUB, LDB2, PLIN2, ERCC5, PCDHGB6, UST, SFPQ,
NPEPL1, N4BP2, SLIT3, LAGE3, TCP1, BEX1, RBM14, RPL26L1, PDXDC1, NME2, MND1, MARVELD1, TMOD2, MAP3K8, GPHRA, SMG1, TUG1, RBM14-RBM4, PPT2, VOPP1, PPP1R3F, TBX18, RNF31, PTBP1, PTGS2,
FAM156B, SULT1A4, IL7R, ATN1, CCDC74A, GPRASP2, SERF1A, POM121C, VMA12, PDXDC2P, NYNRIN, SRPX2, APAF1, SERF1B, DUSP2, MATN2, ZNF722, RHOJ, RAP1B, ANGPTL2, NOMO3, GAL3ST4, ZGPAT, RAB34, ALG1,
LY96, EEF2KMT, MRPL53, MGST3, RDH14, SGK3, FAM86B1, RAB43, MRPL30, RPEL1, TBX2, EGR2, LRIG2, ZNF644, RPS26, DTX3, UBXN6, PRKAB2, EIF3C, CA5B, NDUFS8, PSMA6, ZNF506, CSPG4, RPS26P11,
WBP1, PLSCR3, MICOS10-NBL1, NBL1, PI4K2B, POLR2J3, CALM2, NOMO2, GSTM2, TGFB3, ACOT2

Gene set: PMC8481886-Table 2.xlsx-A Subsets-Common MSC HSC MSC
Study: PMC8481886
